# MP:0000968 abnormal sensory neuron innervation pattern

Organism: Mus musculus
Source: Enrichr library MGI Mammalian Phenotype 2017
Set type: genes associated with a phenotype

Genes (51):
Adcy3, Ar, Bdnf, Bmp4, Cacna1f, Cacnb3, Chd7, Cntn2, Dlx5, Drgx, Efna2, Efna5, Egfr, Epha5, Ephb2, Erbb2, Erbb4, Etv1, Fbxo45, Fgf10, Frzb, Gata3, Hoxd1, Igf1, Klf7,
L1cam, Lmx1b, Ebf3, Ndn, Ngfr, Nppc, Npr2, Nrg1, Nrp2, Ntf3, Ntf5, Ntrk1, Ntrk2, Ntrk3, Olig2, Plxna4, Pou4f2, Pou4f3, Reln, Ror1, Runx3, Sema3a, Tenm2, Tenm3, Trpc2,
Zeb1
